# aspartic endopeptidase activity intramembrane cleaving

Organism: Homo sapiens
Source: miEAA, miRPathDB GO Molecular function mature

microRNAs (2):
hsa-miR-5000-5p, hsa-miR-5007-3p
